intracellular protein localization
Escherichia coli K-12, Gene Ontology annotations

Any process in which a protein is transported to, or maintained in, a specific location.

Identifier: GO:0008104
Synonyms: cellular protein localisation; cellular protein localization; protein localisation
Parent terms: is a macromolecule localization
Child terms with annotated genes: intracellular protein transport (10); protein transport (54); protein insertion into membrane (7); protein localization to membrane (4)
Aspect: biological process
Evidence codes: IEA electronic annotation; IMP mutant phenotype

Genes annotated directly (2):
- secB (protein export chaperone SecB): acts upstream of or within, IMP PMID:6403503
- tamA (translocation and assembly module subunit TamA): involved in, IEA

Further genes annotated to more specific terms (59):
tatA fliP tolR bamB gspH yajC hofC secF gspE gspG hofQ tig fliQ bamC secD yghD yidC yghF tatB tolQ secY tatE lolE gspI tolB
flhB ybaV secA gspL csgG ppdB gspF secG fliJ yghE tolA tatC fliI nfrB yidD flhA lolD lolA lolC fliO gspC bamE GspDalpha csgE gspJ
fliR csgF gspK tamB lolB fliH bamD bamA secE
